# ICD10:C729

Organism: Homo sapiens
Source: DISEASES (Jensen lab), knowledge channel; confidence from 1 to 5

Genes annotated directly (2):
- SMARCB1 (SWI/SNF related BAF chromatin remodeling complex subunit B1): confidence 5, MedlinePlus
- SMARCA4 (SWI/SNF related BAF chromatin remodeling complex subunit ATPase 4): confidence 5, MedlinePlus
